microRNA: cfa-miR-101
Species: Canis lupus familiaris
Database: miRDB v6.0
Method: targets predicted by MirTarget, scored from 50 to 100; a score above 80 is most likely real

Predicted targets, score 80 to 90 (112):
UBE2F, GSK3B, ZMYM2, MYBL1, ZSCAN25, CUL3, RARB, CADM2, OBI1, PHF3, POGZ, PPFIA1, MAP6, AGAP1, PPFIA4, PSD3, SH2B3, UGGT1, DAG1, KIF2A, MGAT4A, BICD2, EMP2, NPNT, TIA1,
RRM1, SASH1, RNF38, SPRED1, ROCK1, ANKRD28, RC3H2, ZFAND3, SORCS3, FAM76B, ZC3HAV1, UBE2L6, RCN2, ELOC, SVIP, MTX3, CPEB2, BCL9, MGAT5, FBXW11, SCAMP1, TTK, PNRC1, OTUD3, DEPTOR,
IQCH, CXXC4, NLK, MAMLD1, KDM3B, NEK4, DDX10, GNPDA1, ADGRG6, TOGARAM1, MAP1LC3B, EMP1, ATP2B2, KBTBD8, JAK2, SYNCRIP, KBTBD3, PHLDA1, SELENOI, RNF111, ZDHHC20, STIM2, PDHB, MAPK6, TAL1,
STAMBP, PURA, ERAP1, PLEKHH2, ARHGEF11, SLC25A21, CTBS, KLF12, PRRC2C, GFRA1, ETFBKMT, TMEM167A, PURG, ROBO2, ANKRD17, RALGPS2, KCNH7, CBLL1, MORC3, LOC491382, NACA, HERPUD1, NEUROD1, SINHCAF, ZNF451,
FAM168A, ZBTB5, ABHD17B, PLN, FKTN, MRC1, PRELID3B, SPATA2, RASD2, LRRN1, ABCC5, SLC19A2

Predicted targets, score 90 to 100 (108):
AAK1, ADAMTS17, ADAMTS20, ANKRD11, AP1G1, AP3S1, APP, ARID1A, ASPN, ATOSA, ATP1B1, ATRX, ATXN1, ATXN1L, BMAL2, BTBD3, C9H17orf75, CACNB2, CARNMT1, CAV3, CBFA2T2, CCNT2, CDK8, CDYL, CHAC2,
CHIC2, CILK1, CREBRF, DCBLD2, DIP2B, DIPK2A, DR1, EED, ENY2, EZH2, FBN2, FGA, FLRT3, FNDC3A, FOS, FZD4, GJA1, H2AZ2, HSPE1, IFFO2, INO80D, IPO8, JDP2, KIF5B, KLF3,
KLHDC1, LOC100685875, MAK, MAP3K13, MAP3K4, MAP3K8, MBNL1, MFSD6, MRTFB, MTMR2, NEK7, NFE2L2, NR1D2, NSD1, NSRP1, OTUD4, PBX3, PDE4D, PITPNB, PPARGC1B, PPP2R1A, PPTC7, PRKCE, PTCH1, RAB39B,
RAP2C, REV3L, RFX3, RIN2, RNF32, SACM1L, SCN2A, SEL1L, SFMBT2, SGK1, SIX4, SLC12A2, SLC16A9, SLC1A1, SMARCA4, SMARCA5, SOCS5, SSH1, STAG2, STC1, STK38L, SUB1, SULT4A1, TET2, THAP1,
TM9SF3, TSHZ3, UBE2A, UBE2D1, UBE2D2, ZEB1, ZFP36L2, ZNF827

Transcript models since retired from RefSeq, score 80 or more (355):
XM_005629708, XM_014112604, XM_014117761, XM_014110767, XM_014117500, XM_005641620, XM_014116111, XM_014120004, XM_014116019, XM_005627478, XM_005633672, XM_005634579, XM_014113011, XM_014108951, XM_014110566, XM_014110825, XM_014114611, XM_014119700, XM_014116133, XM_014114609, XM_005619169, XM_014108778, XM_005629889, XM_005620556, XM_540737,
XM_005623333, XM_014109507, XM_005621538, XM_005617876, XM_005626812, XM_014120003, XM_005634585, XM_014112606, XM_005623334, XM_005629310, XM_014107360, XM_005619168, XM_005615845, XM_005618086, XM_544740, XM_005640572, XM_014111409, XM_014120005, XM_005618087, XM_014106832, XM_005638463, XM_003432525, XM_014107950, XM_014112918, XM_014108465,
XM_005617256, XM_005641515, XM_014111020, XM_005634941, XM_005641931, XM_005634577, XM_014108309, XM_545071, XM_014111069, XM_014122101, XM_014116074, XM_014114028, XM_014106642, XM_014112785, XM_014106646, XM_014109497, XM_005622167, XM_005626816, XM_846157, XM_005628793, XM_014112643, XM_014112989, XM_003435650, XM_005633525, XM_014118095,
XM_014121504, XM_014110677, XM_539311, XM_005617746, XM_014107077, XM_005632319, XM_005638465, XM_005641817, XM_541237, XM_005640935, XM_005641161, XM_861130, XM_005641707, XM_848173, XM_547295, XM_014121566, XM_014120006, XM_014112645, XM_005632162, XM_014116569, XM_005618218, XM_014119578, XM_005641708, XM_005620559, XM_014116018,
XM_014112382, XM_543764, XM_005617089, XM_014122457, XM_014120088, XM_014112642, XM_005630146, XM_014121567, XM_014107348, XM_014120795, XM_005615462, XM_014110822, XM_014106875, XM_014115297, XM_014107070, XM_005635913, XM_005634581, XM_005620881, XM_005618733, XM_014122843, XM_014107660, XM_005624905, XM_014106336, XM_014111216, XM_005618414,
XM_005633528, XM_850778, XM_014112648, XM_005615911, XM_014119796, XM_005638462, XM_005640371, XM_005638423, XM_005638460, XM_014118411, XM_014111635, XM_535270, XM_005622532, XM_535503, XM_005638728, XM_005639716, XM_014114030, XM_014110764, XM_003639365, XM_005618895, XM_005627476, XM_014118218, XM_014109054, XM_014112917, XM_014117881,
XM_014109506, XM_005617274, XM_014111217, XM_005629749, XM_014118601, XM_014112608, XM_014117499, XM_014111634, XM_014110375, XM_005622378, XM_005620554, XM_014112603, XM_014109378, XM_014106784, XM_005633327, XM_005633529, XM_005622172, XM_014106337, XM_014114029, XM_005624991, XM_005630707, XM_014106773, XM_014110563, XM_005615912, XM_014108711,
XM_014109511, XM_005638725, XM_014117832, XM_536826, XM_005623332, XM_014109509, XM_005634725, XM_014113785, XM_014114935, XM_005638464, XM_014106775, XM_014110761, XM_014117695, XM_014110980, XM_535893, XM_546475, XM_547389, XM_545567, XM_014110564, XM_005639797, XM_005641706, XM_014111666, XM_005635912, XM_014121606, XM_549199,
XM_005615908, XM_014106766, XM_014109359, XM_005619165, XM_533391, XM_005635909, XM_005632318, XM_536491, XM_014121984, XM_014118915, XM_014112600, XM_535498, XM_844693, XM_014112602, XM_005617273, XM_005626899, XM_014110770, XM_014108466, XM_014109528, XM_005620882, XM_005641930, XM_014121503, XM_005624904, XM_005639717, XM_014112919,
XM_532184, XM_014110768, XM_005616014, XM_005622171, XM_014106626, XM_005617094, XM_546015, XM_014110766, XM_014112605, XM_014122621, XM_005621010, XM_005618648, XM_014113940, XM_005641781, XM_014109467, XM_014117839, XM_005637010, XM_005621021, XM_005641516, XM_005621553, XM_005637003, XM_005641932, XM_005617539, XM_014117758, XM_014121502,
XM_014106605, XM_014109096, XM_014115851, XM_005634584, XM_536209, XM_014109735, XM_005634583, XM_005638474, XM_014108706, XM_005634726, XM_014106943, XM_014107074, XM_014107078, XM_005615634, XM_014115300, XM_014110762, XM_014110660, XM_005617877, XM_014110769, XM_014116918, XM_005622168, XM_005626811, XM_005626810, XM_005626122, XM_005638731,
XM_005633526, XM_538774, XM_014112601, XM_005623675, XM_005626815, XM_005618911, XM_005638026, XM_014110909, XM_005625572, XM_014110567, XM_014106546, XM_014106774, XM_546652, XM_014120578, XM_005625347, XM_014109734, XM_005622377, XM_014113656, XM_005620558, XM_005638758, XM_005619167, XM_005640370, XM_005632163, XM_014109733, XM_847294,
XM_005639715, XM_014111068, XM_005641621, XM_005629512, XM_536091, XM_005637762, XM_005638688, XM_544664, XM_014118217, XM_005623475, XM_005639796, XM_005634586, XM_005634582, XM_014112644, XM_014110915, XM_014110376, XM_005617898, XM_005632159, XM_005615913, XM_005615917, XM_014114031, XM_014121985, XM_005615633, XM_005636839, XM_005619549,
XM_859032, XM_014121374, XM_005619844, XM_014117861, XM_005617917, XM_014118410, XM_014107075, XM_014114933, XM_014119521, XM_014113012, XM_014115732, XM_014114610, XM_014107071, XM_014120231, XM_014109736, XM_014117291, XM_546778, XM_014107076, XM_014111218, XM_003432745, XM_848143, XM_005616406, XM_540305, XM_014118670, XM_005634723,
XM_005638426, XM_532271, XM_005634942, XM_014107073, XM_005623335
